GO term: guanine nucleotide transmembrane transport
Species: Schizosaccharomyces pombe
Database: Gene Ontology annotations
Description: The process in which a guanyl nucleotide is transported across a membrane.
Identifier: GO:1903790
Synonyms: guanyl nucleotide transmembrane transport
Parent terms: is a guanine nucleotide transport; is a purine-containing compound transmembrane transport; is a nucleotide transmembrane transport
Aspect: biological process
Evidence codes: IEA electronic annotation

Genes annotated directly (1):
- ggc1 (guanine nucleotide transporter): involved in, IEA
